16533764-Table2
Homo sapiens, Harmonizome dataset GeneSigDB Published Gene Signatures

Study: PMID:16533764
Link: http://genesigdb.org/genesigdb/signaturedetail.jsp?signatureId=16533764-Table2
Set type: PubMedID
Association: gene-PubMedID associations by PubMedID of publication reporting gene signature
Measurement: association by data aggregation

Genes (50):
- PRSS23 (serine protease 23)
- CSF1 (colony stimulating factor 1)
- AMFR (autocrine motility factor receptor)
- PRAME (PRAME nuclear receptor transcriptional regulator)
- TXNRD1 (thioredoxin reductase 1)
- NT5E (5'-nucleotidase ecto)
- TNFRSF11B (TNF receptor superfamily member 11b)
- LGALS3BP (galectin 3 binding protein)
- PLAT (plasminogen activator, tissue type)
- MALAT1 (metastasis associated lung adenocarcinoma transcript 1)
- SPG7 (SPG7 matrix AAA peptidase subunit, paraplegin)
- TWSG1 (twisted gastrulation BMP signaling modulator 1)
- GSTM5 (glutathione S-transferase mu 5)
- TBL1XR1 (TBL1X/Y related 1)
- HSD17B12 (hydroxysteroid 17-beta dehydrogenase 12)
- GSTM4 (glutathione S-transferase mu 4)
- PDGFRA (platelet derived growth factor receptor alpha)
- TIMP2 (TIMP metallopeptidase inhibitor 2)
- CCN2 (cellular communication network factor 2)
- MTHFD1 (methylenetetrahydrofolate dehydrogenase, cyclohydrolase and formyltetrahydrofolate synthetase 1)
- LY6E (lymphocyte antigen 6 family member E)
- COL6A1 (collagen type VI alpha 1 chain)
- TAP1 (transporter 1, ATP binding cassette subfamily B member)
- PYM1 (PYM1 exon junction complex associated factor)
- EPOR (erythropoietin receptor)
- TMBIM6 (transmembrane BAX inhibitor motif containing 6)
- CCND1 (cyclin D1)
- SLC16A1 (solute carrier family 16 member 1)
- TOP2A (DNA topoisomerase II alpha)
- C1S (complement C1s)
- PXDN (peroxidasin)
- GLO1 (glyoxalase I)
- DEK (DEK proto-oncogene)
- IARS1 (isoleucyl-tRNA synthetase 1)
- CD99 (CD99 molecule (Xg blood group))
- RAC1 (Rac family small GTPase 1)
- EDN1 (endothelin 1)
- ASS1 (argininosuccinate synthase 1)
- SET (SET nuclear proto-oncogene)
- MGST1 (microsomal glutathione S-transferase 1)
- UCHL1 (ubiquitin C-terminal hydrolase L1)
- CD55 (CD55 molecule (Cromer blood group))
- MEGF6 (multiple EGF like domains 6)
- NPM3 (nucleophosmin/nucleoplasmin 3)
- EPS8 (EGFR pathway substrate 8, signaling adaptor)
- CTSL (cathepsin L)
- PSMB8 (proteasome 20S subunit beta 8)
- EIF2S1 (eukaryotic translation initiation factor 2 subunit alpha)
- HDGF (heparin binding growth factor)
- HLA-C (major histocompatibility complex, class I, C)
